Organism: Homo sapiens
Source: Harmonizome dataset PFOCR Pathway Figure Associations 2023
Set type: pathway

Genes (9):
C7, C5, C4A, C3, C9, C2, CS, C6, C1S

Gene set: PMC2945462__F1
Complement cascade is comprised of the Classical, Alternative, and Mannose Binding Lectin pathways (Pathway Figure Optical Character Recognition, )
Study: PMC2945462
Link: https://pfocr.wikipathways.org/figures/PMC2945462__F1.html
